# basal cell carcinoma

Organism: Mus musculus
Source: Rat Genome Database disease ontology annotations
Evidence codes: IAGP association of genotype and phenotype; IDA direct assay; IEP expression pattern; ISO sequence orthology

A skin carcinoma affecting basal cells.

Genes annotated directly (155):
- Hhip: IEP PMID:15024045 | treatment, IDA PMID:15024045
- Slc9d1: ISO from CTD PMID:36428691
- Irs4: ISO from CTD PMID:36428691
- Nodal: ISO from ClinVar PMID:25741868
- Ctcf: ISO PMID:27974201
- Xrcc5: ISO PMID:16497868
- Clptm1l: ISO from CTD PMID:19151717
- Krt17: ISO from CTD PMID:20871598
- Crnkl1: ISO PMID:23774526
- Nxn: ISO from CTD PMID:36428691
- Myh9: ISO from CTD PMID:36428691
- Coa3: ISO from CTD PMID:36428691
- Runx1t1: ISO from CTD PMID:36428691
- Plag1: ISO from CTD PMID:36428691
- Inpp4a: ISO from CTD PMID:36428691
- Tgfb2: ISO from CTD PMID:36428691
- Chga (chromogranin A): ISO from CTD PMID:36428691
- Rab28: ISO from CTD PMID:36428691
- Polh: ISO from ClinVar
- Mycn: ISO from CTD PMID:26950094
- Tmem176b: ISO from CTD PMID:36428691
- Tm4sf1: ISO from CTD PMID:36428691
- Fscn1: ISO from CTD PMID:36428691
- Jun: ISO from CTD PMID:36428691
- Ccnh: ISO from ClinVar PMID:15574420
- Whr1: ISO from CTD PMID:26950094
- Ust: ISO from CTD PMID:36428691
- Rgcc: ISO from CTD PMID:36428691
- Alcam: ISO from CTD PMID:36428691
- Ltbp1 (latent transforming growth factor beta binding protein 1): ISO from CTD PMID:36428691
- Basp1: ISO from CTD PMID:36428691
- Gpx8 (glutathione peroxidase 8 (putative)): ISO from CTD PMID:36428691
- Lman1: ISO from CTD PMID:36428691
- Coa7: ISO from CTD PMID:36428691
- Pik3ca (phosphatidylinositol-4,5-bisphosphate 3-kinase catalytic subunit alpha): ISO from CTD PMID:26950094
- Fmo2: ISO from CTD PMID:36428691
- Chek2: ISO from ClinVar PMID:10617473
- Fam234a: ISO from CTD PMID:36428691
- Rock1: ISO from CTD PMID:36428691
- Mgat5: ISO from CTD PMID:36428691
- Slco2a1: ISO from CTD PMID:36428691
- Dio2: ISO from CTD PMID:36428691
- Acadl: ISO from CTD PMID:36428691
- Dsc2: ISO from CTD PMID:36428691
- Igf2bp2: ISO from CTD PMID:36428691
- Sufu: ISO from CTD PMID:26950094
- Il6: ISO from CTD PMID:22108589
- Ptch1: IAGP from MouseDO; ISO from OMIM; ISO from ClinVar PMID:11231326; 3 more | disease progression, ISO PMID:10504535
- Slc45a2: ISO from CTD PMID:19578363
- C1qtnf1: ISO from CTD PMID:36428691
- Tbx1: ISO from CTD PMID:36428691
- Rbp1: ISO from CTD PMID:36428691
- Acaa2: ISO from CTD PMID:36428691
- Lgr5 (leucine rich repeat containing G protein coupled receptor 5): ISO from CTD PMID:36428691
- Ppp6c: ISO from CTD PMID:26950094
- Lrig3: ISO from CTD PMID:36428691
- Tert: ISO from CTD PMID:19151717
- Lats1 (large tumor suppressor): ISO from CTD PMID:26950094
- Creb5: ISO from CTD PMID:36428691
- Elk3: ISO from CTD PMID:36428691
- Pax6: ISO from ClinVar
- Erbb2: ISO from CTD PMID:26950094
- Ptch2: ISO from OMIM; ISO from ClinVar PMID:17576681; ISO from CTD PMID:36428691
- Oscp1: ISO from CTD PMID:36428691
- Dcp1b: ISO from CTD PMID:36428691
- Krt5: ISO from CTD PMID:19578363
- Gjb6: ISO from CTD PMID:36428691
- Atf2: ISO from CTD PMID:36428691
- Ubac2: ISO from CTD PMID:36428691
- Gtf2i: ISO from CTD PMID:36428691
- Vash2: ISO from CTD PMID:36428691
- Tyr: ISO from CTD PMID:18488027
- Dclre1a: ISO from CTD PMID:36428691
- Pnma1 (paraneoplastic antigen MA1): ISO from CTD PMID:36428691
- a: ISO from CTD PMID:18488027
- Bap1: ISO PMID:25080371; ISO from CTD PMID:26719535
- mt-Ts1: ISO from CTD PMID:36428691
- Rac3: ISO from CTD PMID:36428691
- Tmem217 (transmembrane protein 217): ISO from CTD PMID:36428691
- Ift88: ISO from CTD PMID:36428691
- Alyref: ISO from CTD PMID:36428691
- Xrcc6: ISO PMID:16497868
- Rpe65: ISO PMID:16181461
- Procr: ISO from CTD PMID:36428691
- Xpa: ISO from ClinVar; ISO from CTD PMID:17687452
- Fbxw7: ISO from CTD PMID:26950094
- Nudcd1: ISO from CTD PMID:36428691
- Gli2 (GLI-Kruppel family member GLI2): ISO from CTD PMID:10700170
- Shox2: ISO from CTD PMID:36428691
- Grm5: ISO from CTD PMID:36428691
- Sobp: ISO from CTD PMID:36428691
- Cspg4: ISO from CTD PMID:36428691
- Marcksl1: ISO from CTD PMID:36428691
- Lrrcc1 (leucine rich repeat and coiled-coil domain containing 1): ISO from CTD PMID:36428691
- Abi3bp: ISO from CTD PMID:36428691
- Lpl: ISO from CTD PMID:36428691
- Mex3a: ISO from CTD PMID:36428691
- Palm: ISO from CTD PMID:36428691
- Ctla4: susceptibility, ISO PMID:19622768
- Edn1: ISO from CTD PMID:36428691
- Dhx15: ISO from CTD PMID:36428691
- Snora75: ISO from CTD PMID:36428691
- Ogg1: ISO PMID:22436579
- Chchd7: ISO from CTD PMID:36428691
- Slc38a12: ISO from CTD PMID:36428691
- Tuba1a: ISO from CTD PMID:36428691
- Sox18: ISO from CTD PMID:36428691
- Bnc2: ISO from CTD PMID:36428691
- Pycr2: ISO from CTD PMID:36428691
- Slc7a2: ISO from CTD PMID:36428691
- Vcan: ISO from CTD PMID:36428691
- Atp5pb: ISO from CTD PMID:36428691
- Vdr: ISO PMID:15077124; ISO PMID:22213323
- Sh3bp4: ISO from CTD PMID:36428691
- Nnmt: ISO from CTD PMID:36428691
- Synj1: ISO from CTD PMID:36428691
- Adam23: ISO from CTD PMID:36428691
- Oca2: susceptibility, ISO PMID:19384953; ISO PMID:21270109
- Smo: ISO from OMIM; ISO from ClinVar PMID:24651015; ISO from CTD PMID:26950094; 1 more | disease progression, ISO PMID:10504535
- Igf2bp1: ISO from CTD PMID:36428691
- Litaf: ISO from CTD PMID:36428691
- Irx1: ISO from CTD PMID:36428691
- C1qa: ISO from CTD PMID:36428691
- Arpc1b: ISO from CTD PMID:36428691
- Trp53: ISO from OMIM; ISO from ClinVar PMID:10229196; ISO from ClinVar PMID:10411893; 6 more
- Sox4: ISO from CTD PMID:36428691
- Ssr3: ISO from CTD PMID:36428691
- Rb1: ISO from CTD PMID:26950094
- Spon2: ISO from CTD PMID:36428691
- Rasa1: ISO from CTD; ISO from OMIM; ISO from ClinVar PMID:15574420; 2 more
- Galnt15: ISO from CTD PMID:36428691
- Tmem170: ISO from CTD PMID:36428691
- Tgs1: ISO from CTD PMID:36428691
- Mmp11: ISO from CTD PMID:36428691
- Dusp10: ISO from CTD PMID:36428691
- Chd3: ISO from CTD PMID:36428691
- Lef1 (lymphoid enhancer binding factor 1): ISO from CTD PMID:36428691
- Srgap1: ISO from CTD PMID:36428691
- Mc1r (melanocortin 1 receptor): ISO from CTD PMID:18539553
- Scamp5: ISO from CTD PMID:36428691
- Ccdc152: ISO from CTD PMID:36428691
- Arid5b: ISO from CTD PMID:36428691
- Mpped1: ISO from CTD PMID:36428691
- Ptpn14: ISO from CTD PMID:26950094
- Fnbp1l: ISO from CTD PMID:36428691
- Peli2: ISO from CTD PMID:36428691
- Vps37d: ISO from CTD PMID:36428691
- Xrcc3: ISO from CTD PMID:16501254
- Farp1 (FERM, ARH/RhoGEF and pleckstrin domain protein 1): ISO from CTD PMID:36428691
- Stmn1 (stathmin 1): ISO from CTD PMID:36428691
- Shh: ISO PMID:23284750
- Tmem19: ISO from CTD PMID:36428691
- Setbp1: ISO from CTD PMID:36428691
- Cav1: ISO from CTD PMID:36428691
- Tril: ISO from CTD PMID:36428691

Shown not to apply (1):
- Ogg1 : no association, ISO PMID:15466987

Further genes annotated to more specific terms (3):
- Wbp1l (WW domain binding protein 1 like)
- Gli1 (GLI-Kruppel family member GLI1)
- Pth (parathyroid hormone)

Identifier: DOID:2513
Synonyms: Basal Cell Cancer; basal cell cancers; basal cell carcinoma of skin; basal cell carcinomas; basal cell epithelioma; Basal Cell Epitheliomas
Parent terms: is a skin carcinoma; is a Basal Cell Neoplasms
Child terms with annotated genes: basaloid squamous cell carcinoma (1); Multiple Basal Cell Carcinoma (9)
